Organism: Homo sapiens
Source: DisGeNET, all sources
Class: Disease or Syndrome

Score 0.3 or more (1):
- CYBB (cytochrome b-245 beta chain)

Score below 0.1, mostly text-mined (15):
- DECR1 (2,4-dienoyl-CoA reductase 1)
- NCF1 (neutrophil cytosolic factor 1)
- CAT (catalase)
- SRY (sex determining region Y)
- CYBA (cytochrome b-245 alpha chain)
- G6PD (glucose-6-phosphate dehydrogenase)
- IL1A (interleukin 1 alpha)
- IL1B (interleukin 1 beta)
- IL4 (interleukin 4)
- MT-CYB (mitochondrially encoded cytochrome b)
- NCF2 (neutrophil cytosolic factor 2)
- NCF4 (neutrophil cytosolic factor 4)
- ABCB1 (ATP binding cassette subfamily B member 1)
- TNFSF13B (TNF superfamily member 13b)
- TBC1D9 (TBC1 domain family member 9)

Disease: Peroxisome Biogenesis Disorder, Complementation Group D
UMLS: C1863999
